EOMES (eomesodermin)
Homo sapiens, ChEA3 tissue library, retina

Content: genes co-expressed with the factor in samples of this tissue

Co-expressed genes (300):
POU4F1, INA, REEP1, SHISA7, STMN2, FAM131B, MSTN, CPNE9, POU2F2, SEPTIN3, EBF3, GNG2, RTN1, NSG1, IRX2, ELAVL3, OLFM1, FXYD7, RIT2, MAPT, CHRNB3, GABBR1, TAC1, NCAN, FKBP1B,
SMIM18, GDAP1L1, RBPMS, PSD2, RFPL4B, RBPMS2, TUBA1A, TFAP2D, PIRT, GAP43, C14orf132, CRMP1, SNCA, JPH4, CELF5, TMEM35A, FERD3L, BARHL2, CACNG4, P2RX3, FSTL4, ATAT1, ISL1, STMN4, RP11-182J1.14,
SEZ6L, NMNAT2, MLLT11, PKIA, ISLR2, SYT13, PRRT2, ZCCHC12, SBK1, PTPN5, FGFBP3, FXYD6, NKAIN1, TMEM178A, TMEM121B, NXF4, NAGK, DRP2, RAB15, ATL1, CCL1, NOVA2, KCNQ2, NLGN3, MTCYBP21,
HCN3, CNR1, EPHB1, CCDC184, IGLON5, EBF1, LPAR2, RBFOX2, FAR2P2, RP11-385J1.3, KLF7, NALF2, ACTL6B, CBLN2, XPR1, MAP6, FNDC5, DPYSL5, MTND6P21, STMN1, CRABP1, CNIH2, SCRT2, POU4F3, CYRIA,
RUSC1, HS3ST5, RIMS3, CCER2, KIF5C, SIX3, CD200, RAB6B, AC108448.2, CPNE4, MAGEE2, PGM2L1, TMSB15A, FYN, DPYSL3, DNMT3B, PRPH, HMGN2P15, SCUBE3, PLEKHA6, RP11-12L8.2, RALGPS1, CALM2, GDI1, GLRA2,
MATCAP1, CUX2, ARHGAP33, VSTM2L, GPR149, CACNB1, PIP4K2B, IRX4, TUBBP5, SCN2A, POU6F2, DACH2, PAK5, ZNF521, GRM3, PPP1R14C, BMERB1, STK32A, GTF2IP4, SLC17A6, MAGED4B, LRFN5, KIAA0408, CDH20, LRRN3,
DNAAF9, BRINP2, GPR173, WASF1, SEPTIN6, DNAJB5, TP53I11, CD24, PNMA3, HMGCS1, GDPD2, STX7, BASP1, ADAM11, TEX14BP, FBN3, FAXC, PTCH1, LRRC55, RP11-486O13.5, SEMA6A, SHISA6, LUC7L, NXF2B, TLE4,
DCX, VANGL2, UPF3A, FAM238A, PTPRO, MAPRE2, PLCH1, TEKT1, TMEM132D, KIF3C, SOBP, CTB-167G5.7, GRIA2, RAB6D, ASXL3, PCDH19, CTD-3018O17.5, LGALS8, CYP4X1, ST8SIA2, H2BW2, JAKMIP2, MAGED4, MEIS3, RUNDC3B,
NECAB2, VASH2, SLC7A10, INPP5F, RALYL, LGI2, CLEC18B, NDUFA5P8, AGPAT4, GTF2IP1, CTNND2, CHRNA6, PAX6, ASTN1, PTF1A, FOXN4, TAGLN3, HMGCR, ADD2, MARCKSL1, CASTOR3P, NEFM, ELAVL2, DYNC1I2, FAR2,
CATSPER4, KIF5A, SLC7A3, GARIN5B, NUDT11, MTNR1A, NOVA1, RP11-96L14.8, MPO, TRO, ZNF711, MPPED1, SEC61A2, MEAF6, MAPK10, ZHX2, RBFOX1, RNF112, CCNA1, ARMCX4, ATP9A, ZSWIM5, AKR1C2, RP11-293D9.2, CIMIP1,
PJA1, ZNF821, POGZ, PARP6, RBM4B, ABAT, HMGB3, ZC2HC1A, MEX3A, KIDINS220, TOX2, INSRR, GALNT8, GNG3, NHLH2, HCN4, GAB2, BCL9, FGF9, ACAT2, PNMA1, CDK5R1, PBX2, ARK2C, ONECUT2,
MRPL9P1, RPL31P54, SHISAL1, CEP15, LYSMD4, EFNB3, ARHGAP21, MLN, SOX3, L1CAM, PPP1R1A, GET1P1, MSL1, ZCCHC18, MACROH2A2, ZKSCAN2, MTMR4, MSANTD3-TMEFF1, FNBP1L, SSBP3, ONECUT3, ZFTA, PARP2, ALPK3, SLC37A1
